Organism: Macaca mulatta
Source: Gene Ontology annotations
Aspect: biological process
Evidence codes: IEA electronic annotation

Genes annotated directly (1):
- MYOC (myocilin): involved in, IEA

GO term: skeletal muscle hypertrophy
The enlargement or overgrowth of all or part of an organ due to an increase in size (not length) of individual muscle fibers without cell division. In the case of skeletal muscle cells this happens due to the additional synthesis of sarcomeric proteins and assembly of myofibrils.
Identifier: GO:0014734
Parent terms: is a striated muscle hypertrophy; is a skeletal muscle adaptation
